# positive regulation of synoviocyte proliferation

Organism: Bos taurus
Source: Gene Ontology annotations
Aspect: biological process
Evidence codes: IBA biological aspect of ancestor

Any process that activates or increases the frequency, rate or extent of synoviocyte proliferation.

Genes annotated directly (1):
- SAAL1 (serum amyloid A like 1): involved in, IBA

Identifier: GO:1901647
Synonyms: up regulation of synoviocyte proliferation; up-regulation of synoviocyte proliferation; upregulation of synoviocyte proliferation
Parent terms: is a positive regulation of epithelial cell proliferation; is a regulation of synoviocyte proliferation
Regulates: positively regulates synoviocyte proliferation
